Organism: Homo sapiens
Source: miEAA, NPInter precursor

microRNAs (11):
- hsa-mir-320a
- hsa-mir-148b
- hsa-mir-196a-2
- hsa-mir-122
- hsa-mir-30c-1
- hsa-mir-6766
- hsa-mir-98
- hsa-mir-137
- hsa-mir-222
- hsa-mir-148a
- hsa-mir-206

microRNA set: MT-RNR2
